Organism: Mus musculus
Source: miEAA, miRPathDB GO Biological process mature

microRNAs (4):
- mmu-miR-142a-5p
- mmu-miR-186-5p
- mmu-miR-1948-3p
- mmu-miR-568

microRNA set: negative regulation of binding
